Organism: Homo sapiens
Source: Probes & Drugs

Targets (13):
- ALDH1A1 (aldehyde dehydrogenase 1 family member A1): biochemical pActivity 5.8
- FTL (ferritin light chain): biochemical pActivity 4.5
- GMNN (geminin DNA replication inhibitor): biochemical pActivity 4.7
- HPGD (15-hydroxyprostaglandin dehydrogenase): biochemical pActivity 5.5
- KDM4E (lysine demethylase 4E): biochemical pActivity 5.0
- LMNA (lamin A/C): biochemical pActivity 4.58
- MTOR (mechanistic target of rapamycin kinase): cellular pActivity 4.63
- NPSR1 (neuropeptide S receptor 1): biochemical pActivity 4.9
- OPRD1 (opioid receptor delta 1): biochemical pActivity 7.81; cellular pActivity 8.14
- OPRK1 (opioid receptor kappa 1): antagonist; biochemical pActivity 9.82; cellular pActivity 9.77
- OPRM1 (opioid receptor mu 1): biochemical pActivity 8.49; cellular pActivity 8.67
- PMP22 (peripheral myelin protein 22): biochemical pActivity 4.32
- RGS12 (regulator of G protein signaling 12): biochemical pActivity 5.1

Compound: GNTI
